chromosome 10q23 deletion syndrome
Danio rerio, Alliance of Genome Resources disease annotations

A chromosomal deletion syndrome that is characterized by dysmorphic facies, developmental delay and multiple congenital abnormalities and huvenile polyposis, has material basis in recurrent deletions of chromosome 10q22.3-q23.2.

Identifier: DOID:0060389
Parent terms: is a chromosomal deletion syndrome; is a Adenomatous Polyps
Evidence codes: IEA electronic annotation

Associated genes (2):
- bmpr1ab (bone morphogenetic protein receptor type 1Ab): implicated via orthology, IEA based on Bmpr1a (Mmu)
- bmpr1aa (bone morphogenetic protein receptor type 1Aa): implicated via orthology, IEA based on Bmpr1a (Mmu)
